Organism: Homo sapiens
Source: Harmonizome dataset GO Biological Process Annotations
Set type: biological process
Association: gene-biological process associations from curated gene annotations
Measurement: association by literature curation

Genes (23):
- CCL19 (C-C motif chemokine ligand 19)
- CD55 (CD55 molecule (Cromer blood group))
- CD80 (CD80 molecule)
- CD83 (CD83 molecule)
- CD86 (CD86 molecule)
- FOXP3 (forkhead box P3)
- HLX (H2.0 like homeobox)
- IL12B (interleukin 12B)
- IL12RB1 (interleukin 12 receptor subunit beta 1)
- IL23A (interleukin 23 subunit alpha)
- IL23R (interleukin 23 receptor)
- IL4R (interleukin 4 receptor)
- IL6 (interleukin 6)
- MYB (MYB proto-oncogene, transcription factor)
- NCKAP1L (NCK associated protein 1 like)
- PRKCQ (protein kinase C theta)
- PRKCZ (protein kinase C zeta)
- RARA (retinoic acid receptor alpha)
- RIPK2 (receptor interacting serine/threonine kinase 2)
- SASH3 (SAM and SH3 domain containing 3)
- SOCS5 (suppressor of cytokine signaling 5)
- TNFSF4 (TNF superfamily member 4)
- XCL1 (X-C motif chemokine ligand 1)

Gene list: positive regulation of cd4-positive, alpha-beta t cell activation
Any process that activates or increases the frequency, rate or extent of CD4-positive, alpha-beta T cell activation. (Gene Ontology, GO_2000516)
Link: http://amigo.geneontology.org/amigo/term/GO:2000516
